Organism: Caenorhabditis elegans
Source: Gene Ontology annotations
Aspect: biological process
Evidence codes: IBA biological aspect of ancestor

Genes annotated directly (1):
- agmo-1 (Alkylglycerol monooxygenase): involved in, IBA

Further genes annotated to more specific terms (3):
acl-7 ads-1 tmem-189

GO term: ether lipid metabolic process
The chemical reactions and pathways involving ether lipids, lipids that contain (normally) one lipid alcohol in ether linkage to one of the carbon atoms (normally C-1) of glycerol.
Identifier: GO:0046485
Synonyms: ether lipid metabolism
Parent terms: is a lipid metabolic process
Child terms with annotated genes: ether lipid biosynthetic process (3)
